isopentenyl diphosphate biosynthetic process, mevalonate pathway
Macaca mulatta, Gene Ontology annotations

The chemical reactions and pathways resulting in the formation of isopentenyl diphosphate, via the intermediate mevalonate. This pathway converts acetate, in the form of acetyl-CoA, to isopentenyl diphosphate (IPP), the fundamental unit in isoprenoid biosynthesis, through a series of mevalonate intermediates.

Identifier: GO:0019287
Synonyms: Ac-MVA pathway; acetate-mevalonate pathway; isopentenyl diphosphate anabolism, mevalonate pathway; isopentenyl diphosphate biosynthetic process via mevalonate; isopentenyl diphosphate formation, mevalonate pathway; isopentenyl diphosphate synthesis, mevalonate pathway
Parent terms: is a acetyl-CoA metabolic process; is a isopentenyl diphosphate biosynthetic process
Aspect: biological process
Evidence codes: IBA biological aspect of ancestor; IEA electronic annotation

Genes annotated directly (5):
- HMGCR (3-hydroxy-3-methylglutaryl-CoA reductase): involved in, IEA
- HMGCS1 (3-hydroxy-3-methylglutaryl-CoA synthase 1): involved in, IEA
- MVD (mevalonate diphosphate decarboxylase): involved in, IEA; IBA
- MVK (mevalonate kinase): involved in, IEA; IBA
- PMVK (phosphomevalonate kinase): involved in, IBA; IEA
